# response to lipid

Organism: Rattus norvegicus
Source: Gene Ontology annotations
Aspect: biological process
Further genes annotated only to more specific terms: 1425
Evidence codes: IDA direct assay; IEA electronic annotation; IEP expression pattern; IMP mutant phenotype; ISO sequence orthology

Any process that results in a change in state or activity of a cell or an organism (in terms of movement, secretion, enzyme production, gene expression, etc.) as a result of a lipid stimulus.

Genes annotated directly (38):
- Abcg1 (ATP binding cassette subfamily G member 1): involved in, ISO
- Acvr1c (activin A receptor type 1C): involved in, IEP PMID:16440210
- Brca1 (BRCA1, DNA repair associated): involved in, IEP PMID:17342305
- Ca3 (carbonic anhydrase 3): involved in, IEP PMID:35108454
- Cd36 (CD36 molecule): involved in, IMP PMID:21610069; ISO
- Cd36l1 (CD36 molecule like 1): involved in, IMP PMID:21610069; ISO
- Col6a1 (collagen type VI alpha 1 chain): acts upstream of or within, ISO
- Egfr (epidermal growth factor receptor): involved in, IEP PMID:15044318
- Fabp1 (fatty acid binding protein 1): acts upstream of or within, ISO
- Gata2 (GATA binding protein 2): involved in, IEP PMID:11880336
- Gip (gastric inhibitory polypeptide): involved in, IEP PMID:19520739
- H19 (H19 imprinted maternally expressed transcript): involved in, IEP PMID:15170812
- Insig1 (insulin induced gene 1): involved in, IEP PMID:17709436
- Insig2 (insulin induced gene 2): involved in, IEP PMID:17709436
- Lepr (leptin receptor): involved in, IEP PMID:9751212
- Lipa (lipase A, lysosomal acid type): acts upstream of or within, ISO
- Lipc (lipase C, hepatic type): involved in, IEP PMID:17709442
- LOC134486712 (platelet glycoprotein 4-like): involved in, IMP PMID:21610069; ISO
- Mc4r (melanocortin 4 receptor): involved in, IEP PMID:21779089
- Mog (myelin oligodendrocyte glycoprotein): involved in, IEP PMID:8858961
- Ncf2 (neutrophil cytosolic factor 2): involved in, IEP PMID:19713964
- Ntsr1 (neurotensin receptor 1): involved in, IDA PMID:22306739
- Pck1 (phosphoenolpyruvate carboxykinase 1): involved in, IEP PMID:21486814
- Pcna (proliferating cell nuclear antigen): involved in, IDA PMID:19825967
- Pdgfrb (platelet derived growth factor receptor beta): involved in, IEP PMID:15044318
- Pdx1 (pancreatic and duodenal homeobox 1): involved in, IEP PMID:17991758
- Pnlip (pancreatic lipase): involved in, IEP PMID:15181189
- Pnliprp2 (pancreatic lipase related protein 2): involved in, IEP PMID:15181189
- Pparg (peroxisome proliferator-activated receptor gamma): involved in, IEP PMID:19251397; ISO
- Rida (reactive intermediate imine deaminase A): involved in, IEP PMID:16843601
- Slco1b2 (solute carrier organic anion transporter family member 1B2): involved in, IEP PMID:19118567
- Sorbs1 (sorbin and SH3 domain containing 1): involved in, IEP PMID:18702941
- Srebf1 (sterol regulatory element binding transcription factor 1): involved in, IEP PMID:12421847
- Srebf2 (sterol regulatory element binding transcription factor 2): involved in, IEP PMID:17709436
- Stk11 (serine/threonine kinase 11): involved in, IDA PMID:16644805
- Tmem18 (transmembrane protein 18): involved in, IEP PMID:21779089
- Tpo (thyroid peroxidase): involved in, IEP PMID:12748414
- Vps4b (vacuolar protein sorting 4 homolog B): involved in, ISO

Genes annotated directly: involved in, IEA (13):
Cxcl1, Cxcl10, Cxcl11, Cxcl13, Cxcl2, Cxcl3, Cxcl6, Cxcl9, Pf4, Ppbp, Ptger4, Tgfbr1, Tgfbr2

Identifier: GO:0033993
Parent terms: is a response to chemical
Child terms with annotated genes: response to lipid hydroperoxide (2); response to brassinosteroid (1); response to estradiol (271); response to lipopolysaccharide (557); response to retinoic acid (162); response to vitamin A (44); response to vitamin D (64); response to testosterone (97); response to triglyceride (9); response to prostaglandin (49); response to sterol (50); response to steroid hormone (506); response to fatty acid (114); cellular response to lipid (839); response to ceramide (1); response to bile acid (8); response to dehydroepiandrosterone (4); response to 2-O-acetyl-1-O-hexadecyl-sn-glycero-3-phosphocholine (2); response to forskolin (32); response to 1-oleoyl-sn-glycerol 3-phosphate (2); response to phorbol 13-acetate 12-myristate (29); response to diterpene (1); response to astaxanthin (2); response to borneol (1); response to phosphatidylethanolamine (1); response to triterpenoid (1)
